# GO0030983 mismatched dna binding

Organism: Homo sapiens
Source: miEAA, miRWalk GO mature

microRNAs (29):
hsa-miR-1-3p, hsa-miR-101-3p, hsa-miR-106b-5p, hsa-miR-125a-5p, hsa-miR-125b-5p, hsa-miR-151a-3p, hsa-miR-155-5p, hsa-miR-15a-5p, hsa-miR-16-5p, hsa-miR-183-5p, hsa-miR-192-5p, hsa-miR-193b-3p, hsa-miR-196b-5p, hsa-miR-21-5p, hsa-miR-215-5p, hsa-miR-23b-3p, hsa-miR-26a-5p, hsa-miR-296-3p, hsa-miR-29c-3p, hsa-miR-30a-5p, hsa-miR-31-5p, hsa-miR-324-3p, hsa-miR-324-5p, hsa-miR-326, hsa-miR-345-5p,
hsa-miR-484, hsa-miR-615-3p, hsa-miR-877-3p, hsa-miR-92b-3p
